GO term: response to cyanide
Species: Arabidopsis thaliana
Database: Gene Ontology annotations
Description: Any process that results in a change in state or activity of a cell or an organism (in terms of movement, secretion, enzyme production, gene expression, etc.) as a result of a cyanide stimulus.
Identifier: GO:1903927
Parent terms: is a response to chemical
Aspect: biological process
Evidence codes: IEP expression pattern

Genes annotated directly (1):
- MAN5 (Glycosyl hydrolase superfamily protein): involved in, IEP PMID:37510266
